HAUS4 (Homo sapiens): relations recorded in MSigDB transcription factor motif sets

HAUS4 has its expression controlled by FOXN1; NR3C1; PAX4; PDX1; PGR; ZHX2.